GALE (Homo sapiens): relations recorded in curated interaction databases

GALE interacts with ABCC6 (BioGRID) [PMID 29704455]; ACADM (BioGRID) [PMID 26344197]; ADI1 (BioGRID) [PMID 26344197]; AHSA1 (BioGRID) [PMID 26344197]; ANXA2 (BioGRID) [PMID 27684187]; APP (BioGRID) [PMID 21832049]; ARF1 (BioGRID) [PMID 26344197]; ARMC1 (BioGRID) [PMID 26344197]; ASNS (BioGRID) [PMID 26344197]; BAG3 (BioGRID) [PMID 23824909]; C2orf73 (BioGRID) [PMID 33961781]; CA14 (BioGRID) [PMID 33961781]; CD2AP (BioGRID) [PMID 26344197]; DACT3 (BioGRID) [PMID 33961781]; DCUN1D1 (BioGRID) [PMID 26344197]; DNAJB6 (BioGRID) [PMID 33961781]; EEF2 (BioGRID) [PMID 27684187]; ETFA (BioGRID) [PMID 26344197]; FAM24B (BioGRID) [PMID 33961781]; FHOD1 (BioGRID) [PMID 26344197]; FN1 (IntAct/BioGRID) [PMID 19738201]; FSCN1 (BioGRID) [PMID 31298480]; GALK2 (BioGRID) [PMID 26344197]; GFUS (BioGRID) [PMID 26344197]; GSK3B (BioGRID) [PMID 30711629].
GALE interacts with HNRNPU (BioGRID) [PMID 27684187]; HSP90AA1 (BioGRID) [PMID 27684187]; HSP90AB1 (BioGRID) [PMID 27684187]; HSPA1A (BioGRID) [PMID 32687490]; HSPA1B (BioGRID) [PMID 32687490]; HSPA7 (BioGRID) [PMID 32687490]; ITPA (BioGRID) [PMID 26344197]; KLHL24 (BioGRID) [PMID 33961781]; LRRC47 (BioGRID) [PMID 35831314]; LUZP1 (BioGRID) [PMID 35831314]; MAPK3 (BioGRID) [PMID 26344197]; MAT2B (BioGRID) [PMID 26344197]; NCOA1 (BioGRID) [PMID 10731636]; NSF (BioGRID) [PMID 33961781]; POP5 (BioGRID) [PMID 33961781]; PRKN (BioGRID) [PMID 35256949]; PXN (BioGRID) [PMID 26344197]; SERBP1 (BioGRID) [PMID 33961781]; SOX2 (BioGRID) [PMID 34732716]; SYT6 (BioGRID) [PMID 33961781]; TRIM67 (BioGRID) [PMID 36215168]; WDR1 (BioGRID) [PMID 26344197]; WDR5 (BioGRID) [PMID 33022573]; WIF1 (BioGRID) [PMID 33961781]; ZC3H7B (BioGRID) [PMID 35831314].
GALE interacts with ZRANB1 (BioGRID) [PMID 35944360].